Organism: Saccharomyces cerevisiae S288C
Source: Gene Ontology annotations
Aspect: molecular function
Further genes annotated only to more specific terms: 359
Evidence codes: IEA electronic annotation

Genes annotated directly (1):
- RAD54 (DNA-dependent ATPase RAD54): enables, IEA

GO term: hydrolase activity, acting on acid anhydrides
Catalysis of the hydrolysis of any acid anhydride.
Identifier: GO:0016817
Parent terms: is a hydrolase activity
Child terms with annotated genes: hydrolase activity, acting on acid anhydrides, in phosphorus-containing anhydrides (360)
